Organism: Homo sapiens
Source: ChEA3 tissue library, hematopoietic
Content: genes co-expressed with the factor in samples of this tissue

Co-expressed genes (300):
RP11-576N17.4, GNAI2P2, RP11-762N20.1, YBX1P7, AC012362.3, C1QTNF1, RP11-831F12.3, RP11-197P3.1, EZHIP, MTCO2P21, SEMG1, LHFPL3, ALLC, MRPL42P4, RP11-364B14.3, A1CF, BEST2, FGFR3P5, RP11-365D9.1, MTCO2P17, OR13C8, OR1R1, DEFA9P, AC008268.2, IDO2,
DRD5, SEPHS1P6, RP1-91J24.1, AURKA, CAPZA3, RP4-630C24.1, OR5BC1P, KRT18P40, RPL17P46, NMRK2, RP11-2A1.1, CFHR5, MTND5P33, ACTR3BP5, PLA2G4E, MYO1E, AK4P6, SLC22A14, TLR5, FLT1, DBIL5P, SCN11A, NUGGC, AL590762.11, RP11-312A15.3,
RPL21P54, AC113618.2, RPS12P28, RP11-54O7.10, DNAJC19P4, AC010091.1, ZPR1P1, C11orf40, CST4, MTND5P17, AFAP1, FKBP6, RP11-297K7.1, CCT7P2, PCMTD1P2, MRPL46, BSNDP4, ARHGAP31, AFM, HPRT1P3, PGC, LSM3, ACTG1P13, REPS2, PLEKHA1,
FILIP1L, RP11-790J24.2, N4BP2L1, AC010731.6, TRAV13-1, OR6K5P, RSL24D1P1, TMEM74, AC005488.11, DASS-23B5.1, XXBAC-BPGBPG34I8.1, SLC35D4, PPIF, PRELP, NTAN1P3, BCL2L15, DRD5P2, RP1-200G19.1, RP11-124G5.2, ADAMTS4, RP11-432M8.19, FBXL18, LINC02210, DPRXP5, C6orf132,
MTND1P11, BMPR2, IMMP1L, TMT1B, ZNF17, MTND2P22, MTND5P8, CASP14, CTD-2535L24.2, KATNBL1P3, FEN1P1, ZNF329, SSBP3, CTD-2102P23.1, TRIM72, MTND2P21, MYCLP2, PACRG, FMR1NB, CROCC, ZNF209P, IGLVIV-64, SRSF1P1, GLYATL1P4, DENND5B,
LDLR, RP11-831F12.4, DBP, AMOTL1, HMGB1P22, CTC-308K20.3, HMGB3P2, RP11-848P1.9, SLC22A10, AC018804.6, CTD-3088G3.4, HNRNPUP1, OR5H1, ZEB1, RP11-115N12.1, ANKS4B, PAX6, RP4-597J3.1, RP11-403D15.1, RSPH3, AC092569.2, POM121L6P, PABPC1P12, NECAB3, TVP23A,
GYG2P1, SEPTIN7P2, UBE2Q2P16, CTD-2647E9.1, SCN3B, ATP8A2P1, TMEM229A, HACD3, ANKRD53, RP11-81A1.3, AC114812.9, RPS6KA6, RP11-134F2.8, SPARCL1, MTND2P17, STEEP1, USP17L9P, RAX2, TAF3, ZNF490, AC023271.1, CNTNAP4, RBMY1A1, KRT18P25, KCTD19,
PRR21, MTND2P23, OR8G2P, PGBD2, RP11-573M3.3, BCAS4, RPL12P40, OR8H3, NELFCD, THAP5, IL18R1, CFTRP2, GAPDHP58, CALCRL, RPL9P29, RP11-165H4.2, TOGARAM1, AASDHPPT, POM121L10P, ZNF250, ANKRD29, COX6CP13, TMEM143, HEATR6, SNAP25,
PI4KB, PCMTD2, C9orf43, RP11-193H5.8, LRRC39, CFTRP3, LGALS16, GUCY2GP, RP11-390P2.2, PTPRM, CSN2, PECR, RPS3P2, MTND2P26, TMEM150C, TRAJ41, RP11-578F21.4, CSPG4P5, OR10T1P, TBC1D19, USP17L11, FGF12, OR2J1, RNF135, MBD3L5,
TSPY9, CBLN3, RP11-49K24.9, SH3D19, ITIH6, RIPK1, RP11-144A16.3, ZSCAN26, RBMY1D, PRAMEF4, SNTB1, RP11-368M16.10, FAM90A13, USP17L2, HMGN2P28, SELE, NPM1P23, CNDP2, MUC2, RPL36AP6, OR2F2, PTRH1, FAM9B, SGCB, FAM90A4P,
KRTAP3-1, GPR26, NBPF11, MROH3P, NCOA6, LINC00431, TNKS, SPATA31A3, PTP4A2P2, USP17L4, OR2T2, NXPE1, RP11-567B20.1, ZNF28, MARK1, RP11-589F4.2, RP11-561N12.2, STOX2, KAZN, IGFN1, RP11-458F8.1, KCNJ6, OR8K1, TMEM91, ALG1L9P,
AC005794.1, RFC5P1, OPN1LW, CTB-161J7.2, RP11-474D14.2, CEACAMP10, RPL31P3, RP11-16P20.2, RP11-388E23.4, RP11-810O3.2, DEFB103B, RP1-21P18.1, TRIM48, FAM90A16, CTA-963H5.5, RPS20P4, B3GALNT1, FAM90A9, RP11-472F21.1, GTF3AP5, HTR1DP1, CYCSP53, DFFA, TRAJ42, IFT46

Transcription factor: ZNF679 (zinc finger protein 679)
